Compound: (+/-)-Epibatidine
Species: Homo sapiens
Database: DSigDB
Evidence: ChEMBL activity

Targets (2):
- CHRNB4 (cholinergic receptor nicotinic beta 4 subunit)
- CHRNA3 (cholinergic receptor nicotinic alpha 3 subunit)
